SCC90
Homo sapiens, Harmonizome dataset Sanger Dependency Map Cancer Cell Line Proteomics

cell line derived from -666 (Catalogue of Somatic Mutations In Cancer)

Link: https://cellmodelpassports.sanger.ac.uk/passports/SIDM00399
Set type: cell line
Association: gene-cell line associations by differential expression of genes across cell lines
Measurement: protein expression by mass spectrometry

Higher abundance (100):
ERCC4, PCDH7, DSC3, KRT16, NHP2, BCLAF1, RFX5, NME7, RBM27, GFM1, SNW1, IGSF3, CDC5L, RBM17, BRINP1, SLC6A16, ACIN1, SF3B6, CEL, PRPF38B, SAFB, SON, FABP5P11, FIP1L1, SURF6,
DSC2, ACACA, WSCD1, GBP6, DNTTIP2, KRT6A, PTBP1, RBM39, TBC1D15, COL7A1, TRA2B, SFPQ, TP63, CDK11B, TMX1, CUL1, HNRNPU, SAP18, RBM15, LAMC2, RBM25, TICRR, CIRBP, CCAR1, PAF1,
KRT10, ZBTB7B, LMNB1, RBM22, FOSL2, GAA, PABPN1, PTGFRN, SNRPA, PCYT1A, CWF19L2, TAF9B, KRT1, U2SURP, JUP, SRSF3, CTPS2, PRPF19, PUF60, SRSF5, UROS, SRSF11, U2AF2, C1orf35, ZC3H11A,
CSTF2, PKP1, CHERP, DSP, SNRNP70, S100A2, SRSF1, EXOC6B, TOX4, KRT6B, CASZ1, THRAP3, VSNL1, LAMB3, IK, JUNB, ISY1, NONO, RNF168, BCAS2, SRSF7, ARFGEF2, PNN, LSG1, HNRNPC

Lower abundance (99):
ACP6, ACTR1A, ADK, ALPG, AMPH, ANXA11, ANXA9, AP1M2, ATXN2, BLOC1S3, BLOC1S4, CD63, CLGN, CLUH, CNOT3, CNOT7, COG6, CRTC2, CSNK2A2, CUL4A, DCBLD2, DCP1A, DCTN3, DHRS11, DICER1,
DYNC1I2, ECHDC1, ECHDC3, EHD2, EIF4E2, ENPP4, EXOC3, EXOC4, FAM8A1, GFPT1, GOPC, GPR132, GSPT2, GUF1, HAUS4, HERPUD2, HSF1, KAT8, LGMN, LINC00428, LMF2, LOC101928236, MAP1S, MAPKAPK5, MGAT4B,
MOV10, MTDH, NAA10, NAE1, NEK5, NHLRC2, OSBP, PAFAH1B1, PBK, PDCL3, PDE12, PGM1, PGP, PIP4K2C, PITPNB, PODXL, PPP1R12BP1, PPP6C, PRMT1, RAPH1, RCN1, RFFL, RNF5, RPL13A, RPL18A,
RPL27A, RPL28, RPL3, RPL32, RPL35A, RPL36, RPP40, RPS11, RPS9, RSBN1L, SETD7, SLC35B2, SND1, SRPK2, STK38, TRIP6, TUBB4A, VARS2, VKORC1, VPS25, VPS36, YKT6, ZDHHC13, ZMYND8
